# catechol-containing compound biosynthetic process

Organism: Homo sapiens
Source: Harmonizome dataset GO Biological Process Annotations
Set type: biological process
Association: gene-biological process associations from curated gene annotations
Measurement: association by literature curation

The chemical reactions and pathways resulting in the formation of catechol-containing compounds. Catechol is a compound containing a pyrocatechol nucleus or substituent. (Gene Ontology, GO_0009713)

Genes (17):
AGTR2, ATP7A, DAO, DBH, DDC, GATA3, GCH1, GPR37, HDC, INSM1, NR4A2, PAH, PNMT, SLC6A3, SNCA, TGFB2, TH

Link: http://amigo.geneontology.org/amigo/term/GO:0009713
